Organism: Candida albicans SC5314
Source: Gene Ontology annotations
Aspect: cellular component
Evidence codes: IBA biological aspect of ancestor; IDA direct assay; IEA electronic annotation

Genes annotated directly (4):
- MCM2 (MCM DNA helicase complex subunit): located in, IDA PMID:33514624
- ORC4 (origin recognition complex subunit 4): located in, IDA PMID:33514624
- SCM3: located in, IDA PMID:33514624
- YCS4 (condensin subunit): is active in, IBA

Genes annotated directly: located in, IEA (4):
- SMC3 (cohesin subunit)
- MTW1 (MIND complex subunit)
- SMC1 (cohesin subunit)
- CHL4 (Chl4p)

Further genes annotated to more specific terms (40):
STU2 BUB3 CAALFM_CR05840WA CAALFM_CR06920WA CDC14 MAD2 CSM1 DUO1 KRP1 CAALFM_CR01070WA KAR3 ASK1 HHT1 CAALFM_C201730WA SPC19 DAD1 IML3 SPC34 CAALFM_C108150CA NUF2 MIF2 HSK3 NNF1 SMC2 NSL1
BUB1 CAALFM_C112660WA CSE4 CAALFM_C207510WA IPL1 DAM1 CAALFM_C304690CA DAD2 HHT21 DAD3 CAALFM_CR02680WA CDC5 DAD4 CAALFM_C604120CA MPS1

GO term: condensed chromosome, centromeric region
The region of a condensed chromosome that includes the centromere and associated proteins, including the kinetochore. In monocentric chromosomes, this region corresponds to a single area of the chromosome, whereas in holocentric chromosomes, it is evenly distributed along the chromosome.
Identifier: GO:0000779
Synonyms: condensed chromosome, centric region
Parent terms: is a chromosome, centromeric region; part of condensed chromosome
Child terms with annotated genes: kinetochore (43)
